# labial sensillum

Organism: Drosophila melanogaster
Source: FlyBase phenotype annotations (phenotypic class, or the anatomical structure affected)

Any sensillum (FBbt:00007152) that is part of some labial segment (FBbt:00000014).

Genes whose perturbation gives this phenotype (1):
- ss (spineless): ss<unspecified> (somatic clone) PMID:16773339; ss<unspecified> PMID:16773339

Further genes annotated to more specific terms (32):
- Gr8a (Gustatory receptor 8a)
- Gr64a (Gustatory receptor 64a)
- Galphao (G protein alpha subunit o)
- Ir7a (Ionotropic receptor 7a)
- Ir76b (Ionotropic receptor 76b)
- Obp49a (Odorant-binding protein 49a)
- Ir25a (Ionotropic receptor 25a)
- ppk28 (pickpocket 28)
- Kap3 (Kinesin associated protein 3)
- hb (hunchback)
- Gr33a (Gustatory receptor 33a)
- Gr98a (Gustatory receptor 98a)
- Ir7g (Ionotropic receptor 7g)
- OtopLa (Otopetrin-like a)
- Ir51b (Ionotropic receptor 51b)
- gustB (gustatory-defective B)
- Ir7c (Ionotropic receptor 7c)
- Gr22e (Gustatory receptor 22e)
- Gr5a (Gustatory receptor 5a)
- Gr22f (Gustatory receptor 22f)
- Gr9a (Gustatory receptor 9a)
- Ir67a (Ionotropic receptor 67a)
- Gr59c (Gustatory receptor 59c)
- Gr39b (Gustatory receptor 39b)
- Ir94f (Ionotropic receptor 94f)
- Gr32a (Gustatory receptor 32a)
- Ir56b (Ionotropic receptor 56b)
- Poxn (Pox neuro)
- trpl (transient receptor potential-like)
- TrpA1 (Transient receptor potential cation channel A1)
- alka (alkaliphile)
- gustA (gustatory-defective A)

Identifier: FBbt:00002721
Parent terms: is a head sensillum; part of labial segment
Child terms with annotated genes: embryonic/larval labial segment sensillum (1); adult labellum sensillum (31)
